Organism: Candida parapsilosis CDC317
Source: Gene Ontology annotations
Aspect: cellular component
Evidence codes: IEA electronic annotation

Genes annotated directly (3):
- CPAR2_200760 (uncharacterized protein): part of, IEA
- CPAR2_300310 (uncharacterized protein): part of, IEA
- CPAR2_405580: part of, IEA

Further genes annotated to more specific terms (12):
- CDC53 (cullin)
- CPAR2_206470 (uncharacterized protein)
- CPAR2_501670 (uncharacterized protein)
- CPAR2_601390 (uncharacterized protein)
- CPAR2_800320 (cullin)
- CPAR2_802090 (uncharacterized protein)
- CTA6 (Cta6p)
- HRT1
- RAD6 (E2 ubiquitin-conjugating protein)
- RUB1 (NEDD8 family protein)
- SKP1
- UBC4 (E2 ubiquitin-conjugating protein)

GO term: ubiquitin ligase complex
A protein complex that includes a ubiquitin-protein ligase and enables ubiquitin protein ligase activity. The complex also contains other proteins that may confer substrate specificity on the complex.
Identifier: GO:0000151
Parent terms: is a intracellular protein-containing complex; is a transferase complex
Child terms with annotated genes: nuclear ubiquitin ligase complex (8); cullin-RING ubiquitin ligase complex (10); HULC complex (1); Dsc E3 ubiquitin ligase complex (1)
